receptor ligand inhibitor activity
Canis lupus familiaris, Gene Ontology annotations

Binds to and decreases the activity of the ligand of a signaling receptor.

Identifier: GO:0141069
Synonyms: signaling receptor ligand inhibitor activity
Parent terms: is a molecular function inhibitor activity
Aspect: molecular function
Evidence codes: IBA biological aspect of ancestor; IEA electronic annotation

Genes annotated directly (1):
- NOG (noggin): enables, IBA; IEA

Genes annotated directly: enables, IEA (10):
- LRRC32 (leucine rich repeat containing 32)
- LTBP1 (latent transforming growth factor beta binding protein 1)
- IGFBP2 (insulin like growth factor binding protein 2)
- CRHBP (corticotropin releasing hormone binding protein)
- LGALS3 (galectin 3)
- NRROS (negative regulator of reactive oxygen species)
- CER1 (cerberus 1, DAN family BMP antagonist)
- GREM1 (gremlin 1, DAN family BMP antagonist)
- DAND5 (DAN domain BMP antagonist family member 5)
- NBL1 (NBL1, DAN family BMP antagonist)
